oxidised low-density lipoprotein particle clearance
Macaca mulatta, Gene Ontology annotations

The process in which an oxidised low-density lipoprotein particle is removed from the blood via receptor-mediated endocytosis and its constituent parts degraded.

Identifier: GO:0150024
Synonyms: ox-LDL particle clearance; oxidised LDL particle clearance; oxidized LDL particle clearance; oxidized low-density lipoprotein particle clearance; oxLDL particle clearance
Parent terms: is a plasma lipoprotein particle clearance
Aspect: biological process
Evidence codes: IEA electronic annotation

Genes annotated directly (1):
- CD36 (CD36 molecule): involved in, IEA
